Gene set: PMC3128904__F1
Species: Homo sapiens
Database: Harmonizome dataset PFOCR Pathway Figure Associations 2023
Description: Toll-like receptor (TLR) signaling pathway (Pathway Figure Optical Character Recognition, )
Study: PMC3128904
Link: https://pfocr.wikipathways.org/figures/PMC3128904__F1.html
Set type: pathway

Genes (17):
- TLR4 (toll like receptor 4)
- TLR5 (toll like receptor 5)
- TLR9 (toll like receptor 9)
- TBK1 (TANK binding kinase 1)
- TLR1 (toll like receptor 1)
- TLR2 (toll like receptor 2)
- IRF3 (interferon regulatory factor 3)
- TIRAP (TIR domain containing adaptor protein)
- IRF7 (interferon regulatory factor 7)
- TLR6 (toll like receptor 6)
- TLR3 (toll like receptor 3)
- TRAF3 (TNF receptor associated factor 3)
- TRAF6 (TNF receptor associated factor 6)
- IRAK4 (interleukin 1 receptor associated kinase 4)
- TLR8 (toll like receptor 8)
- MYD88 (MYD88 innate immune signal transduction adaptor)
- TLR7 (toll like receptor 7)
